Set: abnormality of globe location
Species: Homo sapiens
Database: Harmonizome dataset HPO Gene-Disease Associations
Description: An abnormality in the placement of the ocular globe (eyeball). (Human Phenotype Ontology, HP_0100886)
Link: http://compbio.charite.de/hpoweb/showterm?id=HP:0100886
Set type: phenotype
Association: gene-phenotype associations by mapping disease genes to disease phenotypes
Measurement: association by data aggregation

Genes (446):
IL11RA, LRRC8A, BANF1, MID1, GNE, BRIP1, GP1BB, MEGF8, H19, EFEMP2, ATP6V0A2, SLC26A2, PTH1R, GJA5, FAM20C, ADAMTS2, KDM5C, P3H1, MAPK1, AKT3, FBLN5, ARID1B, SPART, EFNB1, SMAD4,
PTEN, IGLL1, TCTN3, INSR, FMR1, IRX5, LIG4, ITGA8, PITX2, TAFAZZIN, EZH2, TGFBR1, PHF6, ERCC2, FGFR3, RAF1, MOCS1, LRP5, FLII, SERPINH1, COL1A1, KIF7, UMPS, MIPOL1, DNMT3B,
DOCK6, HRAS, CRKL, CBL, MT-ND5, MT-TH, ALPL, RAB3GAP2, FBXO31, ACTB, SOST, FGF3, TCF12, BRAF, DPM2, ZBTB20, SKIC2, MOCS2, KAT6B, FANCF, AMER1, NFIX, SLC39A13, ALG1, TMEM231,
FBN1, SLC2A10, NOTCH2, HDAC8, ARNT2, OPHN1, SRD5A3, GATA6, MYH3, RMRP, SEMA5A, ALX3, MT-TW, SIM1, SH2B1, RIPK4, FGFR2, CDKL5, PSAT1, GABRD, CCND2, TBX2, CHST14, FGFR1, POR,
CRBN, GJA1, CD79A, KCNQ1OT1, FANCM, IFT122, MT-CO1, EIF2AK3, POLR1D, PEPD, PEX1, PROKR2, NELFA, GPC4, PAFAH1B1, MYD88, OCRL, ESCO2, FGF10, GSC, COL3A1, THOC6, GATA5, SEMA3E, STAMBP,
GDF1, NRAS, CANT1, COL27A1, XYLT1, HSPG2, ABCA12, LEMD3, FOXC1, ACY1, SHOC2, HLA-DPB1, TRIM37, GRIA3, ANTXR1, B3GALT6, CHRND, SKI, RAB40AL, CCDC22, GLI2, CEP290, SCARF2, POU1F1, EPHX1,
SH3BP2, IGHM, MAP2K1, ITCH, TBC1D20, PTCH2, YWHAE, WDPCP, GLB1, TBX1, CRPPA, ZMPSTE24, B3GLCT, B9D2, KCTD1, NIN, CCBE1, ADK, PRRX1, ALMS1, DOK7, SLC29A3, KIFBP, FAT4, AKT1,
COMT, GK, RPS19, POLD1, NSD2, BCR, PTCH1, FANCA, LRPPRC, CDON, PEX6, ALX4, ADAMTSL2, NF1, NIPBL, SLX4, CTSK, CDK5RAP2, PIGL, CTNND2, TGFBR2, TGIF1, CTLA4, CRTAP, MT-TS2,
HSD17B4, FREM1, FRAS1, WNT5A, PLEC, ELN, JAG1, KANSL1, TCOF1, POLR1C, SOX9, TCF4, PIK3R2, CASK, GLE1, AVP, MT-CO3, MEF2C, A2ML1, TBCE, DNM1L, CNTN1, NAA10, NKX2-5, FANCL,
TGFB2, THRB, IFT43, ARVCF, IL1RAPL1, CC2D2A, GATA2, TGFB1, RAI1, PDHX, MT-ND6, FANCC, ROR2, ABCD4, RAB3GAP1, INPPL1, PHGDH, COL2A1, SLC9A6, FIG4, TCF3, RIT1, ERCC4, PIK3CA, SIX3,
ATXN3, NSD1, AGA, COLEC11, BMP2, DIS3L2, CREBBP, B4GALT7, GRIP1, RAPSN, MT-ND4, HYLS1, BPNT2, MAFB, MED12, SUFU, MT-ND1, NDP, SHANK3, TFAP2B, MT-CO2, SPINT2, FLNA, ACTG1, ADAMTS10,
MASP1, RPGRIP1L, DDR2, PIGV, LRP4, TWIST1, KMT2A, PRKAR1A, TCTN2, AHDC1, TBX4, KCNJ2, DHCR7, EVC, FREM2, LTBP4, FLNB, SEC23A, FAM111A, RPS6KA3, PRTN3, ZEB2, SLC16A2, BUB1B, TTI2,
MT-TQ, C12orf57, TMEM216, TRAPPC9, CHD7, UBE3B, STIM1, BMPER, PAX3, CHST3, VSX1, PAX2, FANCG, HHAT, ZFPM2, SMS, PTDSS1, LETM1, KCNAB2, SHH, SOS1, MMP2, RB1, OTX2, WASHC5,
NDE1, ZIC2, COL11A1, RAD51C, PGAP3, MKS1, TMCO1, PIEZO2, RET, PTPN11, TMEM237, NSUN2, GPC3, UBE3A, CHRNG, PRDM16, DCHS1, CLP1, FANCD2, CDKN1C, ALDH18A1, ABCD3, FANCE, BRCA2, HIRA,
LBR, ZSWIM6, RARS2, FGD1, ACOX1, SPRED1, DDX59, DYRK1A, USB1, BLNK, RECQL4, CITED2, PDE4D, ERF, MAN1B1, PEX5, SLC12A6, PLOD3, ATRX, SKIC3, MEIS2, LRP2, FANCI, UBE2A, CEP57,
AGL, GLI3, GATA4, RUNX2, RPL35A, ABCC9, CHRNA1, CHL1, OFD1, ANK1, POC1A, PTPN22, COL11A2, ASXL1, EPG5, SMAD3, FH, SNAP29, HDAC4, UFD1, SH3PXD2B, ALX1, SALL4, NBAS, PALB2,
B9D1, RPGRIP1, MT-TF, CHN1, HBA2, PIK3R1, FUCA1, SETBP1, RNU4ATAC, QARS, DPM1, SEPTIN9, ERCC6, CNTN4, STRADA, TMEM67, KRAS, GBA1, MECP2, SRCAP, MAP2K2, ZBTB18, CD79B, PYCR1, MT-TS1,
HBA1, EHMT1, TGFB3, B3GAT3, PIGO, WDR35, FGF20, TFAP2A, PEX3, HMGA2, MT-TL1, COX7B, ANKRD11, ERCC1, ANKH, AP1S2, WDR19, LMNA, STAT3, ZBTB24, FANCB
